GO term: mannitol transmembrane transporter activity
Species: Schizosaccharomyces pombe
Database: Gene Ontology annotations
Description: Enables the transfer of mannitol from one side of a membrane to the other. Mannitol is the alditol derived from D-mannose by reduction of the aldehyde group.
Identifier: GO:0015575
Synonyms: mannitol permease activity
Parent terms: is a carbohydrate transmembrane transporter activity; is a polyol transmembrane transporter activity
Aspect: molecular function
Evidence codes: IDA direct assay

Shown not to apply (1):
- sut1 (plasma membrane sucrose/maltose:proton symporter Sut1): enables, IDA PMID:11136464
